Attenuation phase
Rattus norvegicus, Reactome, Enrichment Map gene sets

Identifier: 10186309
Note: members projected from human orthologs

Genes (14):
- Crebbp (CREB binding lysine acetyltransferase)
- Dnajb1 (DnaJ heat shock protein family (Hsp40) member B1)
- Ep300 (EP300 lysine acetyltransferase)
- Fkbp4 (FKBP prolyl isomerase 4)
- Hsbp1 (heat shock factor binding protein 1)
- Hsf1 (heat shock transcription factor 1)
- Hsp90aa1 (heat shock protein 90 alpha family class A member 1)
- Hsp90ab1 (heat shock protein 90 alpha family class B member 1)
- Hspa1a (heat shock protein family A (Hsp70) member 1A)
- Hspa1b (heat shock protein family A (Hsp70) member 1B)
- Hspa1l (heat shock protein family A (Hsp70) member 1 like)
- Hspa2 (heat shock protein family A (Hsp70) member 2)
- Hspa8 (heat shock protein family A (Hsp70) member 8)
- Ptges3 (prostaglandin E synthase 3)
